Primary somatosensory area, unassigned, layer 4
Mus musculus (genes given as human orthologs), Harmonizome dataset Allen Brain Atlas Adult Mouse Brain Tissue Gene Expression Profiles

Set type: tissue
Association: gene-tissue associations by differential expression of gene across tissues
Measurement: gene expression by in situ hybridization

High expression (846):
SUSD3 TTC7A ATRIP BLNK STUB1 ARL14EP EFNA1 KATNAL1 UNC13A PUDP RAB5C KLK5 BLOC1S1 UTP25 VPS8 HOXA3 XTBD1 LY6E NCF4 SLC4A11 JDP2 UTS2R FBXO27 GPR158 TNNT3
COMMD4 PEX2 DHRS3 MAST3 LARS1 ACO1 ZCCHC3 TMEM14A ABCD2 TNFRSF11A UGT2B7 FAM110D CAB39 RTL1 MACROD2 KDM7A EPOP CCHCR1 LACTB DRP2 EFNB1 CEP55 HECW2 LTB SUGCT
MYO18A CHRND SLPI TAS2R41 BAG4 ZFAND4 METTL13 RORB LRRC57 UNC50 TRAK2 WDR12 PPFIA3 TBC1D20 EXT2 ZNF317 FBH1 ATP1A1 BSND GGT6 DCBLD2 BMP1 CDK6 GABRA1 AFAP1L1
GSC2 CIRBP SLC35D4 EFHD2 CFAP74 CD300LD ZFYVE27 NQO1 AMMECR1L KALRN RETREG2 DPP8 TRMT61A MRPL40 FAT1 FYRD1 EED NRN1 SLITRK1 WDR33 LRRC56 FADD LOC101928220 TMEM86A RPF2
CELA2A RHOBTB2 CLDN14 ITPA EMC4 KCNB1 PCSK9 HS6ST3 KCNH5 KLHL20 THNSL2 ORC6 ACIN1 MYRIP KLHDC1 WDR64 USP10 RSPH6A JSRP1 HAO2 CATSPERZ ASPSCR1 ATP2B2 KRT1 ARK2C
METTL3 C12orf71 DAB2 MEDAG ZBTB45 DOK2 PAOX TMEM42 FBXL18 MYOF RPH3AL MERTK GAL3ST4 LOC100129924 ATG4C HERC3 SORL1 G2E3 SELENOK OVOS2P LY6D HPGDS MND1 EPB41L2 RNF214
HOXB3 XRCC4 CLEC4F ZMYND10 RAD51 MEAF6 LRRC41 SSU72 CCDC9 GCA CFAP276 DNAJC8 UBE2G1 NETO2 EPB42 WASF2 RARS2 JMJD4 METTL23 KRT77 SPATS2L TIPE2 PAK1 DGKE POP5
RAB1A ACAD10 PPIC KNSTRN WNT10A ZDHHC8 PEX11G BUD13 PDE8B VGLL4 FBXO46 TMEM215 SACK1G TAAR6 HMGCL UVRAG PAF1 ADRA1D FNTB NECTIN3 DPP3 DEF6 CDC26 CASP7 RAB6A
MICAL1 SOAT2 ZNF830 TLCD3A ACBD6 TMEM132D LARP1 GPR87 CUEDC1 HOXB2 CALHM6 SHPK GTF2H4 MPIG6B ZNF507 CCNT1 SELENOW DHTKD1 BCAS2 HTRA3 PIP4K2C NECTIN4 DNASE2B EMP2 RNF146
BRIP1 ATF7 HAAO ATP6V1G2 PPP1R3F TSPEAR GCFC2 TENT2 EID2 PCDHGB6 MFSD11 GTF2F2 SLC25A23 SNX12 CACNB3 PAK5 HPCA CBX6 ADAP1 E2F3 UBE2Q1 SYNPO2L GMIP R3HDM1 TVP23B
FANCG NFATC4 TSEN34 TERB1 LAMP5 RASSF3 ARHGAP32 EGLN1 HSD17B14 SAFB LSM6 DUSP18 RTN4 BRSK2 MAFF PREX1 STARD8 ACVR1C CTU1 OXSM BORCS6 MAT2B FUT1 IPO7 MARCHF6
EXTL1 CCNG1 ADAMTS8 TPPP LRWD1 SRPK1 STARD3 DUSP29 OPCML INSIG2 LKAAEAR1 ANAPC16 KAT2A PAPSS2 LRRC4C FSTL4 GCC1 KIAA0319 PPM1K ARHGEF7 LMTK2 ADGRA2 CCNG2 CAMSAP2 TMED6
GAPDHS BACC1 PPP1R37 PDSS2 KIAA1549L RUFY4 DNASE1L1 ARL11 CRY2 QTMAN GSTK1 PSMD8 GCC2 CAV2 GAPDH FBXO48 EDN2 SLC30A4 MRAS IGFN1 MYSM1 USP44 SNF8 SPMAP2 YPEL3
RAI1 MYLK3 ZBED3 SRPK2 POF1B FOXN2 VPS26C TEX26 MIMS2 DYM YKT6 TMBIM4 AGMAT DPCD MAGI2 CPS1 ISG20L2 FAM171A2 MRPL48 ARL5C PRM3 LAMTOR1 IFRD1 TMC1 CREB3L4
RBP2 OSGEP SNAP25 DDX19A LRRC72 NOXA1 TMEM221 IQCJ ANXA11 GATAD2A TM9SF3 EPOR CDH12 TRIM44 POU5F1 WSB2 DACT2 PPP1R3C CUX2 PCDHB4 MYO9B DPPA5 KLF14 FBXO22 HMX2
GRPR FAAH ARFIP2 THBS4 PRRG3 ING2 LRP11 CCAR2 PDZRN3 CNOT7 FGL1 REN DLGAP3 HES5 ALKBH8 RFTN2 TMEM255B ADAM33 TLNRD1 ANAPC13 POLR3D DPY19L1 ZNF382 LASP1 BATF3
GPATCH1 NEXN PROKR1 BOLA1 CD72 FAM3B RIMBP2 SPC24 TMEM138 UCHL5 PPIF CTPS2 SORCS3 URB1 ARFGAP3 POFUT3 RPS6KA3 MEX3A GIPC1 FBXO41 RAD18 RPUSD1 FBXO42 E2F7 FAM111A
CHCHD7 AGXT CFLAR SDK1 KCNH7 SKAP2 PRKCA AMBP ARPP19 DSN1 MYO9A SLAMF6 OR10P1 RBM15B ZNF428 PPP4R3B CDH26 ANKS4B HEG1 DENND5B FLOT2 FGA TTLL11 MRPS17 CACNG3
ARL8B INHBE TMEM68 CEBPD SLC39A1 ZNF239 KRT24 ELAPOR1 RGS4 TM4SF5 SSNA1 R3HDM4 PLEKHA4 GUCY1B1 CCK MLIP PTN YJU2 POMK ITGBL1 DNAJC21 NANOS2 CD8A OTUD6A MIXL1
CCDC117 DISC1 TECPR2 RCOR1 POLR2K TIMM17B RAPH1 TAF5L MAP9 DCTN6 SMTNL1 HCFC2 PLAUR RIMS1 C2orf69 HSPA2 DTX3L SERTAD3 PKNOX2 TOP2B HARBI1 KIF21B LPIN3 RALY NEURL4
ARL15 PTPRJ PCSK2 TYROBP SERP2 TMEM151A CTDNEP1 CHMP7 BCL9 PCK1 SETD2 FKBP15 CCND1 POLR3C SLC9A9 ADAD1 OSBPL11 RBBP4 DDX27 SUMO1 MLLT3 LIMD2 GPR137C MRPL58 DLG1
FBXW7 HEBP2 B2M MXD4 BRINP1 IMP3 KCNMB3 CDK11A ZNF280B TMEM39B ZMYND8 LNPK TSPAN5 B3GNT3 CPXCR1 SLC22A1 BBIP1 ZDHHC2 TET3 CCDC166 IER5L BRSK1 CABLES1 SLC44A3 HDAC4
SPHK2 SEL1L3 BRAP ABL1 RPAP3 STAP1 PPP1R21 ACTR1B FBXO16 SPPL2C SIAE C7orf25 DSC3 CCR9 HNRNPF REX1BD TRIM11 FAT3 IL23A DPP10 IL18 RELCH PRELID2 EVC2 FKBP5
PAICS CCDC198 XAB2 TNRC18 CLPS LENG9 C3orf70 GSG1L RPP25 RHBDD1 AMD1 TMEM88 LYAR HOOK2 KCTD16 ALAS2 SEC63 CENPU PCNX2 SLC35G6 IL1RAPL2 TMPRSS7 LPCAT4 NDFIP2 MAN1A2
SF3A3 NFYB MYH7 PEX16 CAMTA2 SH2D4B RNF38 MAN2A2 ARFGEF3 DIS3L2 PPME1 CNTF EIF3C DKC1 RBKS LRATD1 DDX54 CELSR2 DPY30 TAF2 NPHP4 FARP1 PIK3R5 MSH4 PSTPIP1
SLC25A44 C11orf87 DGKK CD3E HNRNPUL2 TRIO GCAT COCH WDR26 CILK1 BEND7 RTF2 GOLGA2 CDK9 NIBAN1 MAGI3 EXTL3 SNW1 ADTRP CACTIN HDDC3 PEBP1 CLINT1 ANKRD26 TPR
PIP5K1C NSD1 ZNF281 CSF3R ADGRG2 DCAF5 PGBD1 ZNF76 GPR20 HOXD12 NUDT3 RASGEF1B TIMM44 PKHD1 MPV17L CACNA2D1 APOB ZC3HAV1 EFTUD2 FANCI BAG5 DLGAP2 C2orf68 MYO10 BRIX1
H2BC7 TMEM98 MMADHC ZCWPW2 GABRR1 AKIRIN1 RBM5 SNAI2 LSR SGSM3 ST14 GALR3 AGGF1 GRAMD1B PSRC1 SPAG5 FZD3 SIKE1 MBD3 LPAR2 HKDC1 ZNF18 NOTCH1 IRGQ PXMP2
MINPP1 GASK1B ROR1 BRD7 CHMP1A PIP4K2A FEZF2 KCNT2 HACE1 FGD2 CNNM3 MPRIP WWC2 CRACR2B MMGT1 GTF3C4 GABPB2 LRRTM3 WNT9A DOLPP1 TMEM196 COL19A1 LIN54 DUSP9 FCHO1
ZNF282 MUC5B MRPL36 EYA4 GPR18 RAB12 LGI1 SLC10A2 TNFAIP6 CD7 CTNND2 MNX1 ZNF236 TNFRSF8 BANP INSM2 CAMKK1 TRIM45 PRKAG1 ESPNL ADGRF3 ABCB6 TCOF1 GRIA3 KLC3
UBALD2 ACSS3 YY1 C8G LRP1 ADD2 SDF2L1 PDCD10 SEC14L2 GKN1 DMTN ANGPT2 CNEP1R1 SPSB3 HELZ NUSAP1 PADI3 RASL11B SLC25A53 KCNN4 B3GNT7 IL12B RILPL2 NGEF SLC12A5
PTRH2 RGN TTC23 IL17RA SCUBE1 ST13 DIAPH3 ARF1 ADAM18 TAF11 ADGRF2P KCNS2 COQ9 RFC5 TMEM120B SDR42E1 CDC40 PSMB3 IGFBP6 FERRY3 PCDHB3 BCL7C MRPL50 RSPO4 OR5J2
PINX1 FOXF2 SIRT7 ZNF32 SLC9A4 ANKRD39 SLC2A13 CHRM3 ZFR2 MIER2 COMMD3 CENPH CRYBB1 PLD4 APH1B ARC NLN PRR3 BFSP1 ZKSCAN8 MYH10 C10orf62 PLXND1 MBD1 CLDN9
FOXK1 BNIP1 ANKRD13C MYO1B F11R SLITRK4 ANKMY1 AGA COMMD10 VOPP1 LIPM PDCD4 UEVLD ADAMTS9 SORBS2 MYH13 TBC1D19 ZNF697 ALG6 KRT23 TMEM220

Low expression (733):
SLC6A19, UFSP1, ZIC5, ERICH1, FAM76B, DCP1B, TYMP, TANC1, BCS1L, SLC45A3, NEK5, EXOC3L1, ZAN, HLA-DQA1, FCGR2A, GZMK, HDC, FREY1, VWCE, NHERF2, ADCYAP1R1, HTT, DCAF10, NOTCH3, SLC7A5,
S100A16, IRF7, NDRG2, DNAJC19, OR1M1, PI4K2B, SLAIN2, TMEM184B, RPRD1A, HELB, MFSD6L, FABP12, ARRDC1, ANKRD22, AKNA, IRGM, BANF1, EARS2, NIPA2, TRIM9, BSG, USP9X, SLC25A41, PALB2, FGFR1,
GSTP1, CCDC47, ZFAND2A, ANO6, DKK1, SNTB1, RAI14, TPPP3, CHD7, CD81, PRKAG3, SLC25A3, ODF2L, TYR, HDAC5, PLEKHA1, COL9A1, C1orf52, ATP5PF, BAIAP3, PDE9A, CHRM5, PBLD, PIK3R3, HIGD1A,
ASIC5, EXOSC3, MYH14, GTPBP10, TMEM14C, PIGT, MRPL20, MIDEAS, BLCAP, GRK2, CD248, GRAMD1A, CD247, WBP4, LRIG1, UPF1, AHCYL2, ARMH3, UBE3A, ERCC3, MYL12B, PADI2, GALNT17, GIN1, PPP2R1A,
KCTD9, SLC34A1, GPATCH11, FHL1, HGH1, PRDM9, JARID2, CLHC1, RPS17, SUV39H2, LHFPL3, RASA1, CYP2E1, CBX5, WDR31, FOXA2, RLBP1, FPGS, CLDN12, RMDN2, VPS26B, LRRC3C, ARHGAP6, KPNA4, EXOC6,
JUN, FSTL1, FEZ1, SBNO2, UBE2J1, RPL19, STX18, STX2, TBC1D9B, GPT2, ABHD4, ARMC7, GFRA1, RPS11, GCLC, GABARAP, MEP1B, WSCD1, TMBIM1, FAM162B, ADORA2A, VRK2, NODAL, CHORDC1, PAIP2,
DGAT1, NCOA4, SLC25A22, FCHSD2, IL17RB, NEU4, FAM181B, PRKN, SLC25A12, DHRS7C, F2RL3, POLR2M, RAB39A, PAK2, CLDN4, ANKRD10, AXIN1, CHST2, HHAT, TMX1, STX16, NACC1, OR6S1, GARS1, CHAF1A,
PCYT2, TKTL1, RBM6, CMTM8, IL15RA, HMGA1, CREB3L2, HEATR6, FBP1, AVIL, HADH, QRSL1, CPE, PPP4C, RGS16, LDLR, SHISAL1, NBAS, SACK1E, TEX11, METTL21A, DPEP1, BCL2L1, ADCY5, OR1J1,
KYAT1, POFUT2, MARCHF10, C3orf38, KCNH2, TLE2, DCN, SRGAP1, JUP, FZD8, DNAJC24, ILF3, RPS24, ANKMY2, EXOSC1, TMEM163, TAS1R3, COLEC11, MAPKAP1, SMARCD3, CCDC127, C16orf78, PICALM, C2orf42, FOXI1,
ZFPM2, EVI2A, SAMHD1, WSB1, CDC42BPG, SYTL3, ACOXL, TPST1, EIF5, MUM1, TBC1D16, GNAT3, SEMA6D, FBXO36, RUNX1T1, P2RY1, DDX39A, PRMT2, GDPD4, CENPF, HOOK3, SLC4A9, NNAT, OSR2, DLK1,
SC5D, C19orf38, TAF9B, AXL, CNIH3, DPYSL3, SLC25A5, GTF2IRD1, DOCK6, HUWE1, GLTP, UBE2L3, RNF152, GET1, INTS4, PNKP, FAP, MYCBPAP, RCBTB2, CDH1, QDPR, TMPRSS6, MOGAT2, SERPINF1, ELMO1,
TRMT2A, GPR65, ODAD4, NEO1, LRRC20, ITGA3, NRSN2, PRSS27, FLNA, SLC20A1, SLC51A, ARL2BP, ABCB10, ARHGAP36, NR3C2, MEIOB, GPRC5B, COQ7, FBXL4, MOB3B, UQCRC1, RBM27, PRNP, RNASET2, BCAT1,
PLEKHB2, PLD2, APBB1, TMEM186, RIT2, ID1, FRRS1, DSCAM, PACS2, GEMIN4, DIPK1C, ELOF1, NFE2L3, TGFB2, MSMO1, INTS8, GNAI3, KCNA7, AAR2, CIDEA, LCMT2, PABPC4, CR2, CAPN9, HTR2C,
S100A3, CBX3, CES5A, ATIC, CDC73, PARP12, HOXA5, NHSL1, CS, CSK, SGCE, HORMAD1, DIP2A, AGRP, APOBEC3B, MBD4, MIEF2, ITSN1, MRPS15, MIMS1, CACYBP, TMUB1, ST7, TNNI3K, ALDH1A1,
SERPINB1, ATP23, KIAA1328, TRIM24, CRTC3, TRNT1, KIAA0040, CHD6, SOX13, CFAP65, TBKBP1, TCF25, THSD7B, SLC18A1, JUNB, ZNF182, WNT8B, N4BP2, NEDD9, LONP2, CTNNB1, SKIDA1, GDI2, NEURL3, DCLK2,
NIPSNAP1, AHCY, SLC35B2, GPX7, CACUL1, ALDH1L1, PARP10, LOC101928991, SQLE, SHROOM1, MS4A3, LRP1B, TRIP4, DPAGT1, LIMK2, CCDC6, TMEM106C, ODAD1, ITIH3, DECR1, SMOC1, ZNF622, PRR18, C1GALT1, PAIP2B,
ACKR5, PPP2R5D, FOXR1, PHLDA1, CD320, SLC5A3, PKNOX1, PPP1R27, SCAMP1, TOMM70, HAND1, NLRC5, CD99L2, KMT2A, VDAC1, VDAC3, SOX10, COL6A2, AP2A1, DAAM2, CDS2, C2, WDFY3, TMEM61, GFUS,
ELOVL6, CELA1, SMPD2, VGLL1, HSCB, SERINC5, COL6A1, BCAN, EFEMP2, HDGF, IGDCC4, INSIG1, CLCN7, AIDA, GADD45G, CALHM4, SAMD14, SEC61G, TPRA1, SLC6A15, DPT, TCTA, VPS50, TARS2, CCL22,
TLE5, TSPOAP1, RPAIN, SNAP91, C19orf47, FADS1, RGS3, TUBB3, PMP22, CD74, TOR1B, PNRC1, SPMAP2L, SRPRB, HADHA, DNAJC15, SLC25A17, MAG, CD69, OR1I1, UBE2V2, TULP4, PIGP, SCAND1, PROP1,
SPTLC1, UFC1, DRG1, HDAC11, QKI, GCH1, ACHE, PPP2R2B, METTL26, DNAAF2, PDLIM2, WNT7B, IL4I1, CNTFR, CORO1C, C16orf54, HECTD4, RAB9B, ITGB3BP, PRPSAP1, ATPSCKMT, ADHFE1, KCNQ1, C19orf53, NIPSNAP2,
USP24, GPC4, SLC36A4, C4orf51, ZBTB5, FHIT, PRDX1, ADCY7, KCNE3, HOPX, GNGT1, AMIGO2, SLC1A7, DOCK11, KCND3, BAMBI, GNAT1, NICN1, INKA1, RNF170, DOCK8, BCHE, CYP2J2, REPS1, CANX,
CUL4B, DNAJC18, AK8, MOK, BTG1, TPH2, ISYNA1, ANAPC4, SLCO3A1, DPYSL5, KCNJ16, NTS, MORF4L2, SEBOX, MAPK6, BTF3L4, AAMP, NUDT7, TSC22D1, HS6ST2, DNAH8, ENDOD1, HOXB13, PLOD1, CDK18,
CLIC4, C1QL2, MCPH1, MAPK3, TP53I13, RASGRP3, MROH7, ZBP1, EXOC3L2, CMTM5, RCN2, TMF1, MLST8, ATP8B1, NDRG1, ARPC1B, CDC16, FAM89B, PFDN4, VAT1L, GNG11, MRPS7, SLC38A4, SLC7A6, DOCK5,
NACA, IL4, ATP6V0B, COPG2, CDH24, TSPAN2, EPHX3, WAC, P3H4, UBD, MSS51, LINGO4, CKAP2L, RPL8, TMC6, IKZF4, PGM1, NT5C3A, SGMS1, NFE2, GLRA2, EML6, RAN, RARRES2, CTRC,
FAM114A2, AGTRAP, BST1, TNIP3, CCDC34, PCDHB1, HYAL1, CLDND2, PCP4, SEMA4D, HADHB, RPS15A, CDKN2B, KIAA2013, ARHGEF12, SFRP2, CD8B, ARL6IP1, HINFP, MKI67, ZDHHC19, COL12A1, TNFSF14, CISD1, TNFRSF21,
SFT2D2, WDR35, CHRNA3, DLAT, KCNH8, NDUFS3, RPL10, FAM221B, P2RY10, SURF4, TCF7L2, NGDN, ZC3H11D, SIX3, ATG16L2, MSI1, BET1, POMC, FASTKD1, MYO1C, MKKS, ICE2, SCARA5, GRM1, MICALL2,
STAB1, TAFAZZIN, SREBF1, RAB13, RPL4, BEND5, KRT13, S100PBP, MASP2, RPS7, PSMC2, DTD1, ATP11A, MITF, CDKL4, STARD13, SLC23A3, CACNG5, EPHB1, ABCD3, RAB7B, EZH1, ZCCHC12, UBALD1, CCDC106,
ECHS1, TJP3, RPL14, MOBP, CEP57, DNAJA3, TCF7L1, RGS5, CHGA, NFATC2, CDH2, GLUL, MTM1, CLMN, PCGF5, RNASE4, RAB8A, CACNA1C, WNT6, ESR2, GRIP2, ST18, ACTN2, DDC, RPAP2,
TSHB, BTBD9, SUGT1, UQCRFS1, EOMES, ANXA2, RBM4, SLC9A7, MOG, CLRN3, SEZ6L2, TBX22, BECN1, UMPS, UFSP2, PELO, CA2, NMRK1, CRLF2, SEMA4G, COX10, INPP4B, RASGRF1, ZNF329, PIK3C2B,
ACAT1, OLIG1, LRRC1, ADAM28, RPS16, CDKN2C, UBE2Q2, TRABD
